# PMC6138910-13073 2018 579 MOESM6 ESM.xls-IARC TP53 txt-GENE TP53

Organism: Homo sapiens
Source: Enrichr library Rummagene transcription factors
Set type: gene sets mined from supplementary tables of open-access papers
Resource: https://rummagene.com/

Genes (85):
ABCB11, ALK, AR, ATM, BAP1, BARD1, BLM, BRCA1, BRCA2, BRIP1, BUB1B, CDH1, CDKN1B, CDKN2A, CHEK2, COL7A1, DKC1, DNMT3A, ERCC2, ERCC3, ERCC4, ERCC6, EXO1, FANCA, FANCC,
FANCD2, FANCE, FANCF, FANCG, FANCI, FANCL, FH, FLCN, FLT3, GTF2H5, KIT, LIG1, LIG4, MAX, MET, MLH1, MLH3, MSH2, MSH3, MSH4, MSH5, MSH6, MUTYH, MYD88, NBN,
NF1, NTHL1, OGG1, PALB2, PIK3CA, PMS1, PMS2, POLD1, POLD2, POLK, PTCH1, PTEN, PTPN11, RAD50, RAD51, RAD51C, RAD51D, RAD54B, RAD54L, RB1, RET, RFC1, RFC3, RFC4, RFC5,
RPA1, RPA2, SDHA, SDHB, SDHD, SMO, TP53, U2AF1, UVSSA, VHL

Study: PMC6138910
